amyloid-beta clearance by cellular catabolic process
Bos taurus, Gene Ontology annotations

The process in which amyloid-beta is removed from extracellular brain regions by cell surface receptor-mediated endocytosis, followed by intracellular degradation.

Identifier: GO:0150094
Parent terms: is a catabolic process; is a amyloid-beta metabolic process; is a amyloid-beta clearance
Aspect: biological process
Evidence codes: IBA biological aspect of ancestor; IEA electronic annotation

Genes annotated directly (3):
- CD36 (CD36 molecule (CD36 blood group)): involved in, IBA
- LOC518526 (CD36 molecule (thrombospondin receptor)): involved in, IBA
- LRP1 (LDL receptor related protein 1): involved in, IBA; IEA

Genes annotated directly: involved in, IEA (5):
- IDE (insulin degrading enzyme)
- LDLR (low density lipoprotein receptor)
- LRP4 (LDL receptor related protein 4)
- MME (membrane metalloendopeptidase)
- TREM2 (triggering receptor expressed on myeloid cells 2)
